Organism: Homo sapiens
Source: Harmonizome dataset CCLE Cell Line Gene Mutation Profiles
Set type: cell line
Association: gene-cell line associations by mutation of gene in cell line
Measurement: gene mutation by hybrid capture sequencing

Genes (105):
- AAK1 (AP2 associated kinase 1)
- ABCC4 (ATP binding cassette subfamily C member 4 (PEL blood group))
- ADAM28 (ADAM metallopeptidase domain 28)
- ADAMTS20 (ADAM metallopeptidase with thrombospondin type 1 motif 20)
- ADCK1 (aarF domain containing kinase 1)
- ADGRG4 (adhesion G protein-coupled receptor G4)
- AKAP12 (A-kinase anchoring protein 12)
- ALPK1 (alpha kinase 1)
- ALPK2 (alpha kinase 2)
- ASPH (aspartate beta-hydroxylase)
- AURKC (aurora kinase C)
- BRCA1 (BRCA1 DNA repair associated)
- BTG1 (BTG anti-proliferation factor 1)
- CACNB2 (calcium voltage-gated channel auxiliary subunit beta 2)
- CDK11B (cyclin dependent kinase 11B)
- CDK9 (cyclin dependent kinase 9)
- CEP43 (centrosomal protein 43)
- CHIC2 (cysteine rich hydrophobic domain 2)
- CLTCL1 (clathrin heavy chain like 1)
- CNTRL (centriolin)
- COL1A1 (collagen type I alpha 1 chain)
- CREB3L2 (cAMP responsive element binding protein 3 like 2)
- CSF3R (colony stimulating factor 3 receptor)
- CSNK1G3 (casein kinase 1 gamma 3)
- CXCL12 (C-X-C motif chemokine ligand 12)
- CYLD (CYLD lysine 63 deubiquitinase)
- DACH1 (dachshund family transcription factor 1)
- DAXX (death domain associated protein)
- DDR2 (discoidin domain receptor tyrosine kinase 2)
- DGKB (diacylglycerol kinase beta)
- DST (dystonin)
- DSTYK (dual serine/threonine and tyrosine protein kinase)
- EDN1 (endothelin 1)
- EIF4G1 (eukaryotic translation initiation factor 4 gamma 1)
- EPHA6 (EPH receptor A6)
- ETV1 (ETS variant transcription factor 1)
- FLI1 (Fli-1 proto-oncogene, ETS transcription factor)
- FMN2 (formin 2)
- FN1 (fibronectin 1)
- FOXO1 (forkhead box O1)
- GRIA3 (glutamate ionotropic receptor AMPA type subunit 3)
- GUCY2C (guanylate cyclase 2C)
- HIF1A (hypoxia inducible factor 1 subunit alpha)
- HNF1A (HNF1 homeobox A)
- HNRNPH1 (heterogeneous nuclear ribonucleoprotein H1)
- HSP90AA1 (heat shock protein 90 alpha family class A member 1)
- IL1B (interleukin 1 beta)
- ILK (integrin linked kinase)
- ITPR1 (inositol 1,4,5-trisphosphate receptor type 1)
- KAT6B (lysine acetyltransferase 6B)
- KDM5A (lysine demethylase 5A)
- KNL1 (kinetochore scaffold 1)
- LATS1 (large tumor suppressor kinase 1)
- LATS2 (large tumor suppressor kinase 2)
- MAF (MAF bZIP transcription factor)
- MAML3 (mastermind like transcriptional coactivator 3)
- MAP3K14 (mitogen-activated protein kinase kinase kinase 14)
- MAPK14 (mitogen-activated protein kinase 14)
- MECOM (MDS1 and EVI1 complex locus)
- MOK (MOK protein kinase)
- MPPED2 (metallophosphoesterase domain containing 2)
- MYLK (myosin light chain kinase)
- NCAM1 (neural cell adhesion molecule 1)
- NEK3 (NIMA related kinase 3)
- NF1 (neurofibromin 1)
- NFIA (nuclear factor I A)
- NIN (ninein)
- NPM1 (nucleophosmin 1)
- NR1H2 (nuclear receptor subfamily 1 group H member 2)
- NRBP1 (nuclear receptor binding protein 1)
- NTRK2 (neurotrophic receptor tyrosine kinase 2)
- NUP98 (nucleoporin 98 and 96 precursor)
- PAX3 (paired box 3)
- PAXIP1 (PAX interacting protein 1)
- PDE4DIP (phosphodiesterase 4D interacting protein)
- PDK4 (pyruvate dehydrogenase kinase 4)
- PGR (progesterone receptor)
- PHKG2 (phosphorylase kinase catalytic subunit gamma 2)
- PIK3C2A (phosphatidylinositol-4-phosphate 3-kinase catalytic subunit type 2 alpha)
- PMS1 (PMS1 homolog 1, mismatch repair system component)
- PRKDC (protein kinase, DNA-activated, catalytic subunit)
- PXDN (peroxidasin)
- RFC4 (replication factor C subunit 4)
- ROBO2 (roundabout guidance receptor 2)
- RPS6KA5 (ribosomal protein S6 kinase A5)
- RPS6KB1 (ribosomal protein S6 kinase B1)
- SP140 (SP140 nuclear body protein)
- SPTAN1 (spectrin alpha, non-erythrocytic 1)
- SRMS (src-related kinase lacking C-terminal regulatory tyrosine and N-terminal myristylation sites)
- STAT5A (signal transducer and activator of transcription 5A)
- STK3 (serine/threonine kinase 3)
- STK31 (serine/threonine kinase 31)
- STRADA (STE20 related adaptor alpha)
- TAB1 (TGF-beta activated kinase 1 (MAP3K7) binding protein 1)
- TACC3 (transforming acidic coiled-coil containing protein 3)
- TAOK3 (TAO kinase 3)
- TCEA1 (transcription elongation factor A1)
- TMEM123 (transmembrane protein 123)
- TP53 (tumor protein p53)
- TP63 (tumor protein p63)
- TRIM33 (tripartite motif containing 33)
- TRPS1 (transcriptional repressor GATA binding 1)
- TTN (titin)
- VEGFC (vascular endothelial growth factor C)
- VRK2 (VRK serine/threonine kinase 2)

Set: JHOS2
A immortal human ovary-derived fibroblast cell line cell that has the characteristics: Ovary serous adenocarcinoma. Said CA125, CA15-3 producing. (Cell Line Ontology, CLO_0051440)
